Organism: Dictyostelium discoideum
Source: Gene Ontology annotations
Aspect: biological process
Evidence codes: IBA biological aspect of ancestor; IEA electronic annotation

Genes annotated directly (1):
- DDB_G0277263 (hypothetical protein): involved in, IEA; IBA

GO term: urea transmembrane transport
The process in which urea, the water-soluble compound H2N-CO-NH2, is transported from one side of a membrane to the other by means of some agent such as a transporter or pore.
Identifier: GO:0071918
Synonyms: urea membrane transport
Parent terms: is a urea transport; is a transmembrane transport
